Relations of Homo sapiens EXOSC9 in curated interaction databases, through Pathway Commons

EXOSC9 interacts with AHI1 (BioGRID) [PMID 35821088]; AICDA (BioGRID) [PMID 21255825]; ANLN (BioGRID) [PMID 31586073]; APEX1 (BioGRID) [PMID 28986522, 34079125]; ARIH2 (BioGRID) [PMID 31253590]; BAP1 (BioGRID) [PMID 35446349]; BIRC3 (BioGRID) [PMID 30948266]; BRD7 (BioGRID) [PMID 30940648]; C1D (IntAct/BioGRID) [PMID 26496610, 28514442, 33961781]; C9orf78 (BioGRID) [PMID 35241646]; CAND1 (IntAct/BioGRID) [PMID 21145461]; CAPZB (BioGRID) [PMID 35271311]; CHMP1A (IntAct) [PMID 16730941]; CHMP4B (IntAct/BioGRID/HPRD) [PMID 16730941]; CHMP5 (IntAct) [PMID 16730941]; CIT (BioGRID) [PMID 31586073]; COPS5 (IntAct/BioGRID) [PMID 21145461]; CSNK2A1 (IntAct/BioGRID) [PMID 22113938]; CUL3 (IntAct/BioGRID) [PMID 21145461]; DAB2IP (IntAct/BioGRID) [PMID 26496610]; DDRGK1 (BioGRID) [PMID 32807901]; DDX39B (BIND/IntAct/HPRD) [PMID 14667819]; DIS3 (IntAct/BioGRID/HPRD) [PMID 11719186, 20531386, 26344197]; DIS3L (IntAct/BioGRID) [PMID 20531386, 24981860, 26496610]; DOT1L (BioGRID) [PMID 35850772].
EXOSC9 interacts with DRG1 (BioGRID) [PMID 35271311]; E2F4 (BioGRID) [PMID 35253629]; ECT2 (BioGRID) [PMID 31586073]; EEF1G (IntAct/BioGRID) [PMID 26496610]; EFTUD2 (BioGRID) [PMID 28515276]; EIF4E2 (BioGRID) [PMID 24981860]; ERG (IntAct) [PMID 35914814]; ESR1 (IntAct/BioGRID) [PMID 31527615]; EXOSC1 (BIND/IntAct/DIP/BioGRID/HPRD) [PMID 11719186, 12419256, 24981860, 25043052, 26344197, 26496610 and 3 more]; EXOSC10 (IntAct/DIP/BioGRID/HPRD) [PMID 11719186, 12788944, 17412707, 17545563, 22939629, 24981860 and 5 more]; EXOSC2 (IntAct/DIP/BioGRID/HPRD) [PMID 11719186, 12788944, 17412707, 17545563, 22939629, 24981860 and 6 more]; EXOSC3 (IntAct/DIP/BioGRID/HPRD) [PMID 11719186, 12788944, 17545563, 20531389, 22939629, 24981860 and 7 more]; EXOSC4 (BIND/IntAct/DIP/BioGRID/HPRD) [PMID 11719186, 12788944, 15231747, 17545563, 20531386, 22939629 and 8 more]; EXOSC5 (IntAct/DIP/BioGRID/HPRD) [PMID 11719186, 22939629, 24981860, 25043052, 26344197, 26496610 and 2 more]; EXOSC6 (IntAct/DIP/BioGRID/HPRD) [PMID 11719186, 24981860, 25043052, 26344197, 26496610]; EXOSC7 (IntAct/DIP/BioGRID/HPRD) [PMID 11719186, 12788944, 24981860, 25043052, 26186194, 26344197 and 5 more]; EXOSC8 (IntAct/DIP/BioGRID/HPRD) [PMID 11719186, 17545563, 24981860, 25043052, 26186194, 26496610 and 3 more]; EZH2 (BioGRID) [PMID 27634302]; FAM111B (IntAct/BioGRID) [PMID 26496610]; FBXW8 (BioGRID) [PMID 31343991]; FOXA1 (BioGRID) [PMID 27926873]; FZR1 (BioGRID) [PMID 33306668]; GABARAP (IntAct) [PMID 20562859]; GABARAPL1 (IntAct) [PMID 20562859]; GIGYF2 (BioGRID) [PMID 24981860].
EXOSC9 interacts with H2BC10 (BioGRID) [PMID 34079125]; H2BC4 (BioGRID) [PMID 34079125]; H2BC6 (BioGRID) [PMID 34079125]; H2BC7 (BioGRID) [PMID 34079125]; H2BC8 (BioGRID) [PMID 34079125]; H3C1 (IntAct/BioGRID) [PMID 29568061]; H3C10 (IntAct/BioGRID) [PMID 29568061]; H3C11 (IntAct/BioGRID) [PMID 29568061]; H3C12 (IntAct/BioGRID) [PMID 29568061]; H3C2 (IntAct/BioGRID) [PMID 29568061]; H3C3 (IntAct/BioGRID) [PMID 29568061]; H3C4 (IntAct/BioGRID) [PMID 29568061]; H3C6 (IntAct/BioGRID) [PMID 29568061]; H3C7 (IntAct/BioGRID) [PMID 29568061]; H3C8 (IntAct/BioGRID) [PMID 29568061]; HBS1L (IntAct/BioGRID) [PMID 24981860, 26496610, 27345150]; HDAC2 (BioGRID) [PMID 30737378]; HP (IntAct/BioGRID) [PMID 26496610]; JUN (IntAct) [PMID 25609649]; KIF20A (BioGRID) [PMID 31586073]; LIN28A (IntAct) [PMID 34816099]; LRRC47 (IntAct/BioGRID) [PMID 27173435]; LUM (IntAct/BioGRID) [PMID 27173435]; LYN (BioGRID) [PMID 34079125]; MAP3K21 (IntAct/BioGRID) [PMID 26496610].
EXOSC9 interacts with MCM7 (IntAct) [PMID 23764002]; MEN1 (BioGRID) [PMID 35850772]; METTL14 (BioGRID) [PMID 36597993]; MKI67 (IntAct/BioGRID) [PMID 26949251]; MPG (BioGRID) [PMID 23537643]; MPHOSPH6 (IntAct/BioGRID) [PMID 24981860, 26344197, 26496610, 28877463, 33961781, 35831314]; MST1R (IntAct/BioGRID) [PMID 35384245]; MTREX (BioGRID/HPRD) [PMID 11719186, 24981860, 35831314]; MYC (BioGRID) [PMID 36424410]; NCL (BioGRID) [PMID 27049334]; NFX1 (BioGRID) [PMID 31059266]; NIFK (BioGRID) [PMID 34079125]; NOP56 (IntAct/BioGRID) [PMID 26496610, 34079125]; NTRK1 (BioGRID) [PMID 25921289]; OBSL1 (BioGRID) [PMID 24711643, 31343991]; PALS2 (HPRD) [PMID 11719186]; PARP8 (IntAct/BioGRID) [PMID 24981860]; PHF10 (IntAct/BioGRID) [PMID 24981860]; PIH1D1 (BioGRID) [PMID 28515276]; PML (BioGRID) [PMID 34795231]; PRKN (BioGRID) [PMID 35256949]; PRMT1 (BioGRID) [PMID 34728620]; PSMA2 (BioGRID) [PMID 26344197]; PSMA5 (BioGRID) [PMID 26344197]; PSMA6 (BioGRID) [PMID 26344197].
EXOSC9 interacts with PSMA7 (BioGRID) [PMID 26344197]; PSPC1 (BioGRID) [PMID 35271311]; PYHIN1 (BioGRID) [PMID 28077445]; RAF1 (BioGRID) [PMID 36244648]; RBM7 (IntAct/BioGRID) [PMID 24981860, 26496610]; RECQL4 (BioGRID) [PMID 29229926]; RPL31 (BioGRID) [PMID 34079125]; RPL5 (BioGRID) [PMID 35271311]; RPS16 (BioGRID) [PMID 35271311]; RSRC1 (IntAct/BioGRID) [PMID 27173435]; SCARB2 (IntAct/BioGRID) [PMID 30833792]; SETX (IntAct/BioGRID) [PMID 24244371]; SIRT6 (BioGRID) [PMID 34244565]; SLC26A1 (HPRD) [PMID 14667819]; SLC35E1 (IntAct/BioGRID) [PMID 26496610]; SLIT2 (IntAct/BioGRID) [PMID 27173435]; SMURF1 (BioGRID) [PMID 34662580]; SNRNP70 (BioGRID) [PMID 29802200]; SOX2 (BioGRID) [PMID 34732716]; SRP14 (BioGRID) [PMID 35831314]; SRP68 (BioGRID) [PMID 35271311]; SRP9 (BioGRID) [PMID 35271311]; STAG1 (BioGRID) [PMID 26344197]; STAG2 (BioGRID) [PMID 26344197]; SUMO2 (BioGRID) [PMID 19394292, 32786267].
EXOSC9 interacts with THOP1 (BioGRID) [PMID 24981860]; TIPARP (BioGRID) [PMID 35439318]; TKT (IntAct/BioGRID) [PMID 26496610]; TP53 (BioGRID) [PMID 32807901]; TRIM28 (BioGRID) [PMID 29955894]; TRIM67 (BioGRID) [PMID 36215168]; TRIP12 (IntAct/BioGRID) [PMID 26496610]; UBE2I (IntAct/BioGRID) [PMID 19549727, 20936779]; UFL1 (BioGRID) [PMID 32807901]; USP37 (BioGRID) [PMID 26299517]; XRCC6 (BioGRID) [PMID 30585729]; YBX1 (BioGRID) [PMID 26343856]; ZC3H18 (BioGRID) [PMID 29298432]; ZCCHC8 (BioGRID) [PMID 24981860]; ZDHHC17 (IntAct/BioGRID) [PMID 24705354]; ZNF106 (IntAct/BioGRID) [PMID 26496610]; ZNF330 (BioGRID) [PMID 34079125]; ZRANB1 (BioGRID) [PMID 35944360].
EXOSC9 is affected by magnesium(2+) (IntAct) [PMID 14681455, 17174896, 20531386, 23352926, 23439679, 23910895 and 2 more].
EXOSC9 is in a complex with DIS3 (IntAct/CORUM) [PMID 11719186, 14681455, 17174896, 20531386, 23352926, 23439679 and 3 more]; DIS3L (IntAct/CORUM) [PMID 14681455, 17174896, 20531386, 20531389, 23352926, 23439679 and 3 more]; EXOSC1 (IntAct/CORUM) [PMID 11719186, 14681455, 17174896, 20531386, 20531389, 23352926 and 4 more]; EXOSC10 (IntAct/CORUM) [PMID 11719186, 14681455, 17174896, 20531386, 20531389, 23352926 and 4 more]; EXOSC2 (IntAct/CORUM) [PMID 11719186, 14681455, 17174896, 20531386, 20531389, 23352926 and 4 more]; EXOSC3 (IntAct/CORUM) [PMID 11719186, 14681455, 17174896, 20531386, 20531389, 23352926 and 4 more]; EXOSC4 (IntAct/CORUM) [PMID 11719186, 14681455, 17174896, 20531386, 20531389, 23352926 and 4 more]; EXOSC5 (IntAct/CORUM) [PMID 11719186, 14681455, 17174896, 20531386, 20531389, 23352926 and 4 more]; EXOSC6 (IntAct/CORUM) [PMID 11719186, 14681455, 17174896, 20531386, 20531389, 23352926 and 4 more]; EXOSC7 (IntAct/CORUM) [PMID 11719186, 14681455, 17174896, 20531386, 20531389, 23352926 and 4 more]; EXOSC8 (IntAct/CORUM) [PMID 11719186, 14681455, 17174896, 20531386, 20531389, 23352926 and 4 more]; MPHOSPH6 (CORUM) [PMID 20531389].